TG(16:1(9Z)/16:1(9Z)/20:1(11Z))[iso3]
Homo sapiens, Harmonizome dataset HMDB Metabolites of Enzymes

Link: http://www.hmdb.ca/metabolites/HMDB05434
Set type: metabolite
Association: protein-metabolite associations by manual literature curation
Measurement: association by literature curation

Genes (30):
- APOC2 (apolipoprotein C2)
- CEL (carboxyl ester lipase)
- CES1 (carboxylesterase 1)
- CPT1A (carnitine palmitoyltransferase 1A)
- CPT1B (carnitine palmitoyltransferase 1B)
- CPT2 (carnitine palmitoyltransferase 2)
- DGAT1 (diacylglycerol O-acyltransferase 1)
- DGAT2 (diacylglycerol O-acyltransferase 2)
- GPAT3 (glycerol-3-phosphate acyltransferase 3)
- LIPA (lipase A, lysosomal acid type)
- LIPC (lipase C, hepatic type)
- LIPE (lipase E, hormone sensitive type)
- LIPF (lipase F, gastric type)
- LIPG (lipase G, endothelial type)
- LPL (lipoprotein lipase)
- MGLL (monoglyceride lipase)
- MOGAT1 (monoacylglycerol O-acyltransferase 1)
- MOGAT2 (monoacylglycerol O-acyltransferase 2)
- MOGAT3 (monoacylglycerol O-acyltransferase 3)
- MTTP (microsomal triglyceride transfer protein)
- P4HB (prolyl 4-hydroxylase subunit beta)
- PLB1 (phospholipase B1)
- PLIN4 (perilipin 4)
- PNLIP (pancreatic lipase)
- PNLIPRP1 (pancreatic lipase related protein 1)
- PNLIPRP2 (pancreatic lipase related protein 2 (gene/pseudogene))
- PNLIPRP3 (pancreatic lipase related protein 3)
- PNPLA2 (patatin like domain 2, triacylglycerol lipase)
- PNPLA3 (patatin like domain 3, 1-acylglycerol-3-phosphate O-acyltransferase)
- PNPLA4 (patatin like domain 4, phospholipase and triacylglycerol lipase)
